Disease: retinoblastoma
Species: Xenopus tropicalis
Database: Alliance of Genome Resources disease annotations
Description: A retinal cell cancer and malignant neoplasm of retina and neuroblastoma and neuroendocrine tumors that derives from the tissues of the retina.
Identifier: DOID:768
Synonyms: eye cancer, retinoblastoma; neuroblastoma of retina; RB; RB1; RB - retinoblastoma; Retinal Glioblastoma
Parent terms: is a astroblastoma; is a retinal cell cancer
Child terms with annotated genes: familial retinoblastoma (1)
Evidence codes: IEA electronic annotation

Associated genes (9):
- mgmt (O-6-methylguanine-DNA methyltransferase): implicated via orthology, IEA based on MGMT (Hsa)
- LOC116408033 (interferon omega-1-like): implicated via orthology, IEA based on IFNB1 (Hsa)
- sncg (synuclein gamma): marker via orthology, IEA based on SNCG (Hsa)
- mtr (5-methyltetrahydrofolate-homocysteine methyltransferase): implicated via orthology, IEA based on MTR (Hsa)
- serpinf1 (serpin peptidase inhibitor, clade F (alpha-2 antiplasmin, pigment epithelium derived factor), member 1): implicated via orthology, IEA based on SERPINF1 (Hsa)
- kdm1b (lysine (K)-specific demethylase 1B): marker via orthology, IEA based on KDM1B (Hsa)
- cadm2 (cell adhesion molecule 2): marker via orthology, IEA based on CADM2 (Hsa)
- rb1 (retinoblastoma 1): implicated via orthology, IEA based on RB1 (Hsa)
- fas (Fas cell surface death receptor): marker via orthology, IEA based on FAS (Hsa)
